Organism: Homo sapiens
Source: Enrichr library ENCODE Histone Modifications 2015
Set type: genes marked by a histone modification in a cell type, from ChIP-seq
Resource: http://genome.ucsc.edu/ENCODE/downloads.html

Genes (1998):
ABHD17C, ACAD9, HSP90AB2P, SLC25A37, MIR34B, NRSN2, AP2A1, LOC401320, NIPAL4, TP53BP1, SNORD114-19, LOC143666, ISLR, GALR2, SRD5A1, NOTCH3, H4C9, MIR4680, MIR2110, TDP2, ZNF449, ZNF383, SNORD116-27, SNORA44, AKAP5,
MIR3155B, HP1BP3, HOOK2, PRND, SNORA78, SLAIN2, NUDC, LCOR, NEXN, BCL10, RABEP1, SARNP, ZNF37A, SNHG14, MIR451A, MAP3K11, ALKBH6, LOC493754, CASS4, NAT9, CTBP1-DT, TNIP2, B3GALT6, SNORA77, TMPRSS5,
PRRT2, SNORD11, CITED2, LOC100287042, PNO1, FTH1P3, DNAJC4, CYTL1, SNORA50A, IGSF6, HIRIP3, FRS3, EGLN2, SLC25A34, SPATA25, MIR4265, APRT, IER5, MIR3189, SNORD87, SELENOO, SNORD77, IRS1, MIR4278, HSPA4,
ATN1, MIR661, MOB4, PHPT1, NEK3, ZSCAN12P1, MGRN1, MIR100, OR52B6, MRPL24, SPAG8, NSUN5, CLPTM1L, LOC644961, CAVIN3, SCN4A, UBA52, KIAA1191, GSPT2, SLC25A32, ULK4, SNORA79, SNORD116-25, GMIP, GRHPR,
TARS2, FPGT-TNNI3K, SLC50A1, STIMATE-MUSTN1, NEK1, ZNF708, NXF1, SNORA29, SNORD81, ZKSCAN8, BET1, RELL2, RPL36A, ARHGDIG, MIR424, SFXN4, GHRLOS, REP15, PRIMPOL, THG1L, SH3GL1P2, ADGRE2, MIR24-2, PCNA, SNORD21,
TBC1D3F, SNORD88C, ZNF117, GALNT4, DAP3, LRRC70, SNORA71E, UGCG, SNORA12, MSC, LIME1, MOAP1, RPS5, SMIM26, SNHG15, HACL1, IQCC, ERCC1, SLC25A30, HS6ST1, FAM50A, LRRC69, PTRH1, MIR4285, MIR643,
FAM174C, PMS2CL, ST6GALNAC4, TIMM10, U2AF1L4, PTPRM, DDX56, RNASEK-C17orf49, GEM, S100A4, ALG1, ZNF713, PRR22, C1orf122, SNORA16A, GGN, CCN1, MLLT10P1, GABRA2, NDUFAF4, ARMCX5, ZC3H10, FBXO31, BTBD1, KRT10-AS1,
RSRP1, MIR3125, SNORD126, SNORD35A, HNRNPUL1, SLC25A15, HSPB1, TMEM147, AAR2, DHRS4-AS1, FOXN3-AS2, SIGLEC16, MIR3202-1, SNORD36A, CRELD1, TXNDC12, SNAI1, CECR2, MAMDC4, EEF1E1, LARP6, EMC7, MIR3170, LINC00323, TUBGCP4,
LOC148696, LINC00515, ALOX12, TIMM10B, MIF-AS1, EXOSC8, SNORD114-20, LOC100506472, IL20RB, SNORA7B, C9orf43, PRMT3, NAPRT, TMED6, ZNF682, OPA1, COPE, LOC148413, CLDN15, ANAPC7, PABPN1, SNORD115-14, SNORA30, SNORA25, OCIAD1,
MSRB3, MIR568, FRY, UPF3A, PPID, NEK4, RBM33, MTG2, PPA2, MIR4749, LRRC1, LOC729678, ADRA1B, PCDHGA8, ACRBP, PRR20C, LRRN1, BTBD6, SLC7A6OS, MIR331, MIR4273, BAX, SNORA2A, SNORA57, C19orf53,
SMARCC2, MIR3940, MIR3154, MFAP5, ENTREP3, MIR4485, HUS1, CXCR3, PGAM2, PVRIG, PPOX, TK2, ZNRD2, LOC100192204, EHBP1L1, SLA2, NUPR1, CST6, LINC01590, PDCD6IP, SNORA55, BNIP1, SPATA46, DENND6A, TUBB4B,
DDIT4, SLC25A43, SNORA60, MIR4777, SCN5A, NPPA-AS1, CSGALNACT2, SLC38A12, NLRP10, EIF1AY, MIR3127, CCDC183, TOX4, LOC100131094, RNF181, POLR1C, MIR4254, MTFR1L, MIR3165, MAPK1IP1L, SNORD115-28, SNORA59B, PRMT5, MIR663B, SLC3A2,
ZNF302, MRI1, MIR3173, SNORD47, RTEL1-TNFRSF6B, ACADM, EFCAB6, LOC100506071, GP1BB, MIR302D, ACAA2, ZFX, LHFPL2, TSFM, NCK2, POLR1H, SNORD114-18, APMAP, NGB, JUN, CRYAB, CCDC54, RECQL5, NMB, FZD2,
SNORD114-29, TAGLN, SNORD109B, DCDC2B, RPL27, PLOD2, MRPL2, S100A6, SNORD73A, SNORD88A, MIR195, MIR597, TUBGCP3, SNORA66, MIR4305, MIR320A, LOC284385, LOC100506668, LENG9, B4GALT2, DHCR7, SNORA9, MIR1248, CCDC62, NR1H3,
PAAF1, MIR3187, CFL2, SNORD10, YIPF3, RPL23AP32, DNHD1, C8orf76, TPSG1, PIGS, OR9A2, NDUFAF5, PCDHGA6, MIR570, H4C12, LRRC4, NDUFA7, AVPI1, TP53I11, MIR590, DYRK1B, HDAC4, LANCL2, RRP7A, SELENOS,
SNORA67, GPRASP2, PNISR, PARP9, PCDHGA12, HINT3, TTTY11, CEACAM19, XPA, LOC100506713, ATP5MF-PTCD1, SETD1A, SNORA84, MIR200C, ZNF567, XRCC6, ZFP36L2, C11orf58, RHBDD1, MIR1304, WNK4, NUP62, AUP1, LOC100506655, SNORA17B,
SNORA5B, AURKAIP1, MIR4296, FAM194C, NDUFA1, FAF2, MIR4637, SNORD42B, SNORD114-17, MIR23AHG, ZNF76, GADD45B, ZFY, WBP1, TECPR2, ZNF205-AS1, SLC22A14, VTI1A, SYF2, OR1K1, MIR4262, DENND4B, FBLL1, ANAPC2, MTERF2,
XBP1, MTRF1, MIR451B, PIAS4, SCPEP1, CCL27, ZNF614, LASP1, EMP2, LOC100379224, MIR504, CROCCP2, ATF4, SNORD127, ECHS1, SLC2A4RG, EML3, NEU1, SNORD53, NPHP3-ACAD11, KCNK4, MYH1, HDAC8, ZSCAN2, LOC100506195,
ZSCAN29, MANBA, MRPL16, RPL36A-HNRNPH2, GPRASP3, LOC100500773, SNORD1B, SNORA8, ADARB1, CRIPAK, TEP1, SNORD114-21, TARDBP, MIR3115, MIR4253, LOC100129550, DNALI1, TRAK1, MIR644A, ARL4D, SNORA24, DPH2, VAMP3, AP2A2, MZT2A,
CCAR1, CAAP1, ATP10A, TMED10P1, LOC100130581, CASC3, ANAPC10, BTG4, MIR3191, SNORD55, RBM8A, MIR3926-2, PCP2, MIR499A, GPS2, ZFHX2, ARHGEF11, CLDN24, GFM1, HHIPL2, SNORA4, NBPF10, MIR3183, ADNP, MIR3192,
RASSF4, ANKMY1, ANP32B, LRRC2, LOC100133315, MIR645, MYO15A, SNORD116-10, MIR766, ZNF689, HCFC1R1, TSEN54, TSLIG1, CLSTN2, AIFM2, PRAF2, SNORA40, SNORD107, MIR4256, TRMT61A, CAMK2D, DHX9, PSMB5, SRGAP2, ANKRD2,
CTSA, ATP5F1C, SNORA26, LOC100130522, MIR208A, RPS27, SNORA50C, ARNT2, SNORD114-27, SNORA33, RNASEK, PARP3, SLED1, SFXN5, MIR3614, LOC285954, DNAH5, POLE3, CATSPERT, LINC00460, SPTBN1, NUDCD1, ARHGAP35, LOC100129361, RFC4,
CWC27, PRH1, MIR3152, FUZ, TXN2, KCTD7, TSPYL6, MRPL20, HS6ST2, POFUT2, ASMT, UBL4A, STX1A, S100A14, MAEA, SNORA41, LOC285593, AP4B1, CNOT12, LINC00102, LOC100130348, SNORD75, NR2C1, SLC52A2, TJP1,
GPR21, ENDOG, PWAR5, UBOX5, SNORD114-13, MIR553, ZMAT2, MIR4284, ATP8B5P, KALRN, RFLNB, GUCA2A, TADA3, SNORD29, OSGEP, PHETA2, PPP2R2D, LINC01599, MIR503HG, MBD3, ATP2B1, ZNF696, RNF5P1, METTL8, TRIM63,
C15orf32, XIRP1, SNORA62, SPRYD4, CD27, HTT-AS, AKAP8L, BTD, TUBGCP5, MAPKAPK5-AS1, PAX8, MIR4271, GABPB1-IT1, ZSCAN12, AMDHD2, TM2D2, MIR3121, CEP44, GPX8, SNORD79, LRRN4, SNORD4B, DCTPP1, ACADS, SNORD44,
ACAD8, CSNK1G2-AS1, HDAC3, MIR4732, KIRREL3, FBXL6, FOXP3, PCDHGB8P, BCKDK, LAMTOR5, ARMCX6, TGFBRAP1, SNORD4A, UBE2V1, SMARCAD1, USE1, CIAO1, MIR3155A, STC1, LOC100130197, PARP4, NR2E3, LINC02878, SLC25A42, ERGIC3,
SNORD114-23, SNORD42A, PLPP5, BTF3, STK11IP, LRRTM2, ABCB10, ZNF581, CDK3, MIR3132, MAPDA, EXOSC4, MGAT1, DHCR24, SNORD114-14, CHMP2A, UBE2S, ZNF619, GJC2, SUPT16H, CSTF2, LOC100288911, LOXL3, GSTZ1, RAB2B,
CTDNEP1, SNORA48, ADRA1D, MIR4691, GALR3, CHURC1-FNTB, FIS1, RBM26, MAB21L2, MIR302B, SNORD80, CENPI, SLC24A2, SNORD56, MIR3130-2, LOC100129250, KLHL41, GLA, SNORD115-31, MSMO1, PSMC3IP, LINC00319, ITPA, STING1, PGBD4,
ANAPC4, ZCCHC8, CCT6B, MYDGF, SNORA5C, SNORD114-31, LOC147804, YJEFN3, SLC25A46, MIR3128, GFPT2, LOC100506548, SNORA51, MIR621, SYNE3, MIR1972-2, SNORD114-26, MIR34C, SNORA11, SNORD115-30, ADCY10, SNORA80E, CDAN1, MTRNR2L1, MRPL27,
LOC730101, DTX3L, ATXN7L3, BAZ1B, LARS2, DDX49, MIR4689, TRABD, CCDC85B, COX8A, SLX4, PLP2, SNORA56, CKLF, SNORD105, BAZ2A, GTF2H1, PPDPF, TRPV1, SLC25A29, TCAF1, MIR3120, TBXA2R, MIR3126, MIR27A,
SNORD114-28, ZNF561, AMMECR1L, NUAK1, YY1AP1, GFM2, MMP17, UQCRBP1, SNORD114-24, MIR144, GNRHR, MIR4292, PIGW, FBRSL1, ARMS2, HMGN4, ITGB1BP1, CDC42EP1, TOE1, RPS28, SMC5, CINP, CPEB4, SAXO6, MYG1,
MIR206, FAM120B, ENDOV, SNORD114-10, TSPYL1, ISYNA1, GLE1, TFPT, ARRDC4, HLA-E, SAC3D1, RBM26-AS1, TTTY10, UGP2, VPS11, NKAPL, ARMCX3, HDAC6, UTY, MIR3184, HNRNPUL2-BSCL2, SNORD114-12, HARS1, VCPKMT, ZNF573,
NR1D2, DCLRE1B, SIGMAR1, SNORD97, HIGD1C, LNP1, SARM1, LOC728723, PHF11, EBLN2, ZNF576, GDI1, SNORA32, MIR3130-1, MIR4759, SNORA61, COPS7A, MIR4517, WRAP53, STARD3, LOC100505815, PRMT7, MPRIP, SCARNA3, MEAF6,
SP4, MYL11, S100P, MIR133A2, MSANTD3-TMEFF1, MIR184, GASK1B, ST7-AS2, GARS1, MRS2P2, CD24, HINFP, SDHD, ZNF777, FZD7, IRX3, SNORD31, ZNF226, VSIR, MXD1, LOC100129518, PPP6R3, POLR2H, LOC100499177, COA4,
MAML2, SNORD65, RNF113B, MIR4458, ERAL1, RPS4Y1, NSMF, SPTBN5, COPS7B, CHRNA9, PARP6, TOMM22, TNIP1, TMEM234, SLC16A4, ZMIZ1, ATXN1, ATG3, PCDHGA10, ACBD6, ZNF627, LAG3, GDPGP1, SLC1A7, PURB,
BLTP2, AOC2, ASMTL-AS1, AURKAP1, THAP3, TEX38, ZNF880, SNORA37, RAB40C, CRLF2, PCBP4, ATG101, VCPIP1, BACC1, MIR505, SNORA68, ATIC, ACACA, DVL2, CNOT2, ZNF766, ZNF582, APRG1, TFAM, ITGB1BP2,
DND1, ANTXR1, OIP5-AS1, SPAG7, C20orf96, SNORA58, CACNB1, SLC10A3, MIR34A, ACOT13, PTPRCAP, SLBP, RNF113A, SNORD28, MIR4663, POLR2I, SNORD20, ARHGEF40, ZNF511, MIR4653, SNORD38A, NT5C, MIR194-1, GGA3, IL1R1,
ZNF436-AS1, ACOT11, LOC100630918, SMOX, TSSK2, LOC100506025, UBE3A, SNORD41, ACAA1, ZNF649, ANKRD12, PPIA, MIR186, MIR3926-1, IFFO1, GORASP1, TRAPPC14, CLSTN3, MIR554, SNORA7A, PLEKHA2, SRPX, PIAS3, SYCE1L, MIR937,
SLC16A3, ACAD11, UGDH, SLC25A2, SNORA38, RCE1, C20orf204, SLC25A13, CYB5R1, MIR3157, CNPY2, HNRNPUL2, BICDL3P, UBE2QL1, SIRT7, APH1B, KRABD2, ADRM1, MIR4753, MIR499B, ANGPTL8, SNORA59A, SNORD119, NLRP1, AKR7A2P1,
SNORD61, MIR4304, MRPL12, ZER1, RPL12, MIR302C, IMPDH2, MIR4657, XPC, MIR196B, MIR4769, RAI14, SNORA54, MYH6, RPP25L, SCARNA8, PPP1R15B, HDAC7, SF3B5, TTL, SARS2, SHOC1, ERRFI1, ADI1, CENPV,
ZFYVE21, STAMBP, MIR3687, SCML1, RTL8C, ORAI2, OSBPL3, CCNL2, GTF3C6, CSTF2T, SLC6A16, EML1, SLMAP, FTX, RPL19, ST7-AS1, TTTY16, COX20, DPH7, IL10RB, GADD45G, MYO19, SELENOH, WDR13, RPL41,
SNORA2B, PPIB, RAD51L3-RFFL, DUSP28, RSL1D1, MAS1, ARMCX2, DDAH1, FBRS, HSD11B2, ATXN10, COX6A2, MIR628, SNORD114-25, MIR4721, CBR1, IRF2BP1, DCAF17, SNORD83A, SNORA1, SNORA49, ZNF8, POP5, MIR30B, SNORD102,
MIR4257, MIR4754, ICMT, TMEM39B, AMOTL2, CNTF, IKBKG, PHLDB3, PRSS53, RPS10-NUDT3, MIR497, N4BP2L2-IT2, OSBPL7, TBC1D13, NHLH1, PAR1, FAM89B, GCNA, MIR1260B, SNORD138, DCLK2, PLEKHA3, MIR3138, MAF1, RPS2,
MIR4747, GLUD1, SNHG8, MIRLET7C, RPL7L1, TMEM167B, MROH6, SNORA46, IFRD2, TMEM72-AS1, RPS10, TXNRD3, LENEP, TRIM41, SNORD105B, LOC100131193, ZNHIT2, FBXO8, MIR939, MDC1, RTL5, ACAT1, SNORD99, ZNF324, MEA1,
RPL17, GSTO2, SLC13A3, PRPF4, ORAI3, MIR483, MIR328, ZFP92, AMY2B, RBMX, ZKSCAN3, SLC23A3, PHETA1, H3C6, SCNN1D, ATF5, PTGER4, SGPL1, SNORA23, SNAI2, PWARSN, TRIM4, SLC25A11, CFL1, LOC100505716,
LEMD2, GSDMB, ERICH1, MIER1, PRKRIP1, CTU2, LOC100507066, SLC71A1, SGSM3, PIGC, ATG7, LOC100128126, ALG5, ZFYVE27, PSMD8, NR2C2AP, TMSB4X, ELMOD3, SNORA2C, NFYC, SNORA5A, PROCA1, CASP3, SNORD83B, TNFRSF6B,
DXO, MIR21, MIR22, CUZD1, MIR135A1, POP4, HS6ST3, ACBD3, MIR4297, RPL22, KPRP, IGFLR1, RPL10A, SNORA20, PLEKHA8, PTOV1, ARFGAP1, MIR3182, KCNJ18, LOC100506469, MIR675, CPT1B, RPL15, BFSP2, LOC283663,
HIGD1A, MIR3177, DPP7, MIR26A2, UBA6-DT, SHLD2, ATXN2L, PTPRK, FSTL3, GPALPP1, RNPEP, ZMIZ2, NUDCD3, DGKK, THEM4, WDR97, NEK8, UBFD1, LOC400657, TTLL3, MUTYH, SNX18, RAD9A, N4BP2L1, MRPL41,
ZNF23, CNOT6, SNORD58A, SULF1, HSPB2, RPL19P12, NSUN2, MIR4647, PCDHGA11, EEPD1, TMED4, DNAAF2, IFFO2, OGG1, TIMMDC1, ADM, KCNK7, MEG8, SCAMP2, NOP10, SPATA2L, CNTD1, TICAM2, LOC100335030, MTRNR2L3,
SNORD27, ZNF320, RGS22, NEK6, CLDN20, DQX1, MDH1, RPSA, RPLP0, XIST, OCIAD2, DPM2, NR2C2, TRIM44, SPTAN1, TOPORS, MRGBP, PNLDC1, TENT2, RSRC2, MIR556, FAM13A-AS1, NIFK, CDKN2A-AS1, RABEP2,
C15orf40, STIMATE, WWP2, TIAM2, SNORA14B, TIMCC, SNORD52, AKR1A1, COA3, AKR1B1, MMP19, MMP14, EGOT, SNORD36C, PASD1, SFXN3, SMUG1, DHX8, PTPRA, DNAI4, FADD, IRGQ, SLC39A10, ZNF865, DIP2C-AS1,
SNORD114-30, SNORD46, FTO, MAN1B1, ACBD4, SNORA6, ZBTB48, ZNF875, B4GALT7, PGBD5, GP1BA, NLGN2, NKX3-1, PPAN, ANTXR2, MTERF1, GAK, YRDC, C1QBP, NANS, SNORD58C, RAB3GAP1, SNORD64, MITD1, SPMIP5,
RACK1, SPATA13, SNORD88B, ULK3, PBLD, EEF1A1, INO80B-WBP1, SNORA80A, SNORA72, NSMCE1, LCMT2, MLH1, MRPS7, MIR1539, SNORD78, LOC100271836, SSUH2, NEK5, MIR3202-2, MIR3176, CYCSP52, MIR4730, SNORD76, HIGD2A, SNORA65,
SCARNA1, SNORD114-16, MIR320E, SNORA71A, TMEM106C, RSU1, MIR4270, MGAT5, CHURC1, PCDHB14, SNORD35B, TMEM185B, LAS1L, SNORD114-15, SNORA38B, UBQLN2, GABPB2, RBM4, PCED1B, LOC100506046, BAZ1A, NDUFB10, ZNF225, ZNF211, LOC728743,
PBXIP1, FBLN5, RNF166, CCDC149, ATP5ME, MIR1914, ANAPC5, AVIL, LOC286367, SPATS2L, MIR1234, RPL14, LOC100507299, MTSS1, SLC5A2, DDAH2, TUBGCP2, LOC100507424, MIR1238, HMGN2P46, JOSD1, MIR302A, NR1D1, LOC100506963, ATF2,
MIR3178, NLRC5, LOC254100, LRRN4CL, PYGO2, VRK3, NKIRAS1, DDX3Y, ENOSF1, ACAT2, MDH2, MZT2B, RALBP1, FLJ21408, SEPHS2, SNORD49A, SNORD34, SLC25A18, MPST, CSNK1G1, BRF2, TMEM127, KANK2, UBQLN4, H19,
LRP2BP, ARFIP2, USP39, SCN8A, AIF1L, AIFM1, SART3, TSSK4, DHPS, GTF2F1, ST8SIA2, LOC100652768, SNORA18, ZNF654, RPS27L, CACNG1, GFER, MIR367, C1orf226, CMYA5, ADHFE1, NR1H2, STX4, ALAS1, PARP2,
PRR20B, RPLP2, TIAL1, CA5BP1, PPA1, EEF1G, SNORA64, PSENEN, LOC100288432, SNORD115-48, ITPRIPL2, CCBE1, YPEL3, ATP5F1A, HSF2BP, WDSUB1, PUM2, SNORD57, FN3K, MIR4658, LYPLA2, PARK7, PCDHGB5, RAB31, ZDHHC6,
ATG2A, CD59, SPRY2, THAP9, LOC100293516, SLC25A24, TOB2P1, VMA22, USB1, ARL8A, GPS1, RAE1, INE1, DUS3L, BEX4, LOC285033, SLTM, LOC648740, NLRC3, TRPC4AP, MIRLET7A2, SEC61G, COL10A1, SAP30BP, INO80E,
MIR320D1, PPP4C, GFPT1, BFAR, SCARNA9L, GAN, DYNLT4, APBB2, TLCD3A, SPHAR, SNORD54, C10orf71, TMEM120A, TSNAX-DISC1, MIR769, AFG3L2, SLC16A2, LOC401074, MIF4GD, SBDS, SEM1, HSH2D, H1-9P, MIR143, POT1,
ZFP36L1, ABCA11P, EIF3I, SNORA17A, MIR3153, RPL32P3, NR1I2, MAPRE3, SNORD1A, ZNF251, ACAD10, MIR3978, NEMF, MIR4655, TXK, RAPGEF2, SNORD100, LOC404266, MIRLET7BHG, ARHGAP27P1, ELAC1, SCARNA9, SDF2, ARF6, MIR3129,
LYPLA1, SNORA75, PRMT2, LLGL2, TBC1D3, MIR4762, NDUFS3, PRKD3, MGC16025, BCR, C18orf32, TLCD4, LOC100233209, SNORA69, SNORA27, RPA4, SNORD116-29, TBCB, TBC1D10A, PSMD1, GARIN1B, ZNF137P, MOSPD3, TUBB1, ACAP3,
TAF7, SLC25A16, SLC25A5-AS1, MIR4316, ARHGAP28, TSPYL5, MIR491, SPTB, LOC400236, CUL4A, TYRO3P, CACNG4, POLR2J3, ELK1, TMEM81, RPL35A, SNORD11B, TGFB1I1, MIR4695, MIR4706, MIR4269, ASNSD1, IER3IP1, SERPIND1, CBY3,
SMAD4, NSG1, YIPF1, SCN1B, LYSET, SNORD121A, SNORD114-22, SSR2, SSNA1, GNRH1, MIR3648-1, PDRG1, VPS26C, BTN2A3P, MIR503, MIR196A2, UTS2R, CDS2, MIR663A, ROCK1P1, CDC27, MIR26B, RFNG, PLAC4, SCAMP3,
LPAR6, MYBPH, CMTM1, CKLF-CMTM1, RUSC1, TIMM8B, MIR4765, PHF23, B3GAT3, PTPRU, BSDC1, ATXN7, PPAT, DSE, FXN, LOC100288123, SLC25A22, MIR99A, DYNLRB1, RETSAT, ADAMTS7, MIR4751, RCN2, SAMD1, MIR615,
MIR138-1, TUBGCP6, SNORD51, MIR558, MON1A, TIGD2, MIR1972-1, MIR2116, SDF2L1, CCT6A, SNORD103A, ETF1, FN1, TET3, RPL21P44, SNORA3B, CRYBB3, PTP4A3, LOC100129046, PAX3, CDK16, MIR4266, HSCB, MIR3124, PRO0611,
COMMD6, BIRC6, TPST2, MAPRE1, DDX10, WDR83, RPL18, SNORA28, PYCR1, MDM4, VAMP1, MIR3145, SLC25A45, BARHL1, COG8, ABTB1, PPIH, CXCL2, EPN1, SNORA70, MIR215, COMMD10, CTAGE7P, TIPARP, LOC100128573,
TUT1, MON1B, JTB, PIGG, CEP68, CEMP1, UBB, PLIN3, SLC35B1, MIR23A, PRR4, TRAF4, SNORD114-11, IFI35, MIR3620, SNORA10, MIR3186, LOC100859930, CLDN22, EME1, YY2, TSNAX, SNORD116-26, ELP5, PARP1,
HARS2, MIR301B, ZNF404, RHOB, RBM4B, ATP13A1, SNORD33, DDX19B, MIR4718, TAS2R19, PIGM, EIF4A1, SULT6B1, HIGD1B, DNAJB7, PPCS, USP21, PPP1CA, BRICD5, MCEE, SNORD58B, SCARNA5, TUBB2A, TOMM6, THOC6,
FAM110B, ARHGEF17, LOC284009, GPR34, KCNJ14, SNORA47, MPI, SPATA24, MIR4511, NRIP2, ADM5, TTTY14, AP2M1, MIR3175, ABHD11, JMJD8, STPG4, CYP4V2, RUSC2, SLC25A44, SLU7, CPEB2, KBTBD7, NELFA, ABCA7,
SIRAL1, WASHC5, RPS6KB2, MGC16142, DMWD, RPL13, HINT2, MIR647, PODNL1, NEK9, DCLK1, CTXN1, TMSB10, TST, FBXL12, HPS5, KIAA1671, CCP110, NUFIP1, IL6ST, SNORA71B, SLC25A10, RPL11, RELL1, RPS9,
VTI1B, ANKRD30BL, SLC45A2, SIPA1, PCDHB15, MIR3654, RAB3D, METTL17, DDX60L, RRAGA, MIR671, UFM1, RAN, FOS, MDM2, MGAT2, MIR4489, CAMK2G, SNHG9, TTC21A, SNORA52, FST, SLC35C1, RMDN2, SF3B6,
RPL10, AMIGO2, SAT1, TM2D3, UCN, SLC35E1, ZBED8L, TTC23L, HSPB2-C11orf52, ITGA1, TP53I13, PITHD1, CUEDC1, UTP14C, SNORD30, MAN2B1, TAGAP, SREK1IP1, PLEKHA1, MAML1, NUDCD2, NUP37, EEF1B2, SELPLG, MIR155HG,
LINC00273, SEC61B, FIBP, HINT1, ST6GALNAC6, CTTNBP2NL, KIF23, FAM181A-AS1, EPM2AIP1, NELFB, PPWD1, RPL36AL, SNORD117, PLGRKT, YIPF5, LOC100130557, SFXN1, NUB1, NDUFS8, ATL1, MIR339, ANKRD36BP1, INO80B, KBTBD4, PTPRF,
CIB1, MIR4667, CSNK1A1, SNORD36B, POP1, MIR3167, GABARAP, ANKRD13D, SNORD5, POLE4, RPS21, RABGGTB, ZNF639, NEU3, SNORD22, SLC25A47, SHPRH, LOC386758, MIR3162, SCARNA27, SCAMP1, RWDD2B, SNORA53, CFAP44, ANP32A-IT1,
TSPYL4, TXLNGY, NSMCE2, CCDC74B, MIR3136, ALKBH5, HOXC8, LOC728537, TTC9C, PARVB, ZNF502, RABGGTA, MRPL15, PARPBP, SPEF1, DCAF15, MSL3B, ANP32A, SLC22A13, LOC100134015, SRRT, MIR3190, ZNF407, JDP2, ELAC2,
SART1, SUPT6H, KRABD4, MAGEB10, HDAC10, YIPF6, FAN1, ADIG, SLC16A1, PIP5KL1, PARVG, NAAA, NFS1, SNORA63, CABYR, GET3, SIPA1L2, RPL23A, LARP7, TMEM184B, MIR3944, TUT7, SHARPIN, FYN, EXOC3L1,
GBA1, ZNF281, MIF, CSRNP2, PLPBP, ATXN3, SNORA21, MIR4482, ARMCX4, SNORD32A, IL11RA, SPATA21, LOC284801, ENC1, TPSB2, FLJ42393, RANBP1, INE2, TTC33, FUS, RPLP1, MTRNR2L8, MIR130B, PLPP1, METRN,
ZW10, SNORA70F, MYL5, SNORD38B, SNORA31, MSRB2, ATXN7L3B, THAP11, SNRNP200, FLACC1, KLC4, ABCE1, DNAJC21, MIR208B, BTBD9, MIR140, CBX2, DHFR, MIR4513, ARHGDIA, ARHGEF10, FTL, LOC728730, LOC642852, JPH3,
SRGAP1, DDX23, MPHOSPH10, AKT1, POMT2, GARIN1A, BTF3L4, SNORA81, LOC653513, TTC21B, PCDHGA4, MIR3685, SAT2, MDP1, NDUFS1, PCAT1, MIR942, MIR214, CDC26, ST8SIA5, LOC100289341, MIR4672, ADH5

Gene list: H3K36me3 myotube hg19
